Female Infertility Associated With Anovulation
Homo sapiens, Harmonizome dataset DisGeNET Gene-Disease Associations

Link: https://www.disgenet.org/browser/0/1/0/C0404572
Set type: disease
Association: gene-disease associations curated from genetic association studies
Measurement: genetic association by data aggregation from genome-wide association and other genetic association studies

Genes (8):
- LBR (lamin B receptor)
- AR (androgen receptor)
- CAPN10 (calpain 10)
- NLRP1 (NLR family pyrin domain containing 1)
- XK (X-linked Kx blood group antigen, Kell and VPS13A binding protein)
- FSHR (follicle stimulating hormone receptor)
- AMH (anti-Mullerian hormone)
- POR (cytochrome p450 oxidoreductase)
